# alveolar type II cell, lung

Organism: Homo sapiens
Source: Human Reference Atlas ASCT+B tables
Organ: lung
References: Heitzman, E. Robert, Bedros Markarian, Ira Berger, and Edwin Dailey. “The Secondary Pulmonary Lobule: A Practical Concept for Interpretation of Chest Radiographs.” Radiology 93, no. 3 (September 1, 1969): 507–12. https://doi.org/10.1148/93.3.507.; https://doi.org/10.1148/93.3.507; Lynne Reid. “The Secondary Lobule in the Adult Human Lung, with Special Reference to Its Appearance in Bronchograms.” Thorax 13, no. 2 (June 1, 1958): 110. https://doi.org/10.1136/thx.13.2.110.; https://doi.org/10.1136/thx.13.2.110

Gene markers (12):
ELF3 HOPX FXYD3 SLC39A8 BMP1 SFTA2 EPCAM ABCA3 SFTPA2 LAMP3 MFSD2A CDH1

Protein markers (3):
- ABCA3 (ATP binding cassette subfamily A member 3)
- Cytokeratin 1
- SFTPC (surfactant protein C)

Located in: alveolus of lung on respiratory bronchiole; pulmonary alveolar duct; pulmonary alveolar parenchyma
